abnormal mast cell degranulation
Mus musculus (genes given as human orthologs), Harmonizome dataset MPO Gene-Phenotype Associations

abnormalities in the exocytosis of secretory granules containing preformed mediators such as histamine, serotonin, and neutral proteases by a mast cell (Mammalian Phenotype Ontology, MP_0008763)

Link: http://www.informatics.jax.org/searches/Phat.cgi?id=MP:0008763
Set type: phenotype
Association: gene-phenotype associations from phenotyping studies of knockout mice
Measurement: association by various assays depending on phenotype

Genes (27):
PTPRC, ADORA3, FCGR2A, PLA2G3, NDST2, STIM1, DUSP1, CORO1A, LAT2, PAK1, STXBP2, PLA2G4A, PTGDR, MIR142, SPRED1, CCR3, NF1, PTGDS, VAMP8, MMP24, RHOH, LILRB4, GAB2, KIT, TRIB3,
MILR1, INPP5D
